# DOT1L (DOT1 like histone lysine methyltransferase)

Organism: Homo sapiens
Source: ChEA3 tissue library, retina
Content: genes co-expressed with the factor in samples of this tissue

Co-expressed genes (300):
MED24, KMT2B, PCED1A, MAU2, CSNK1E, FAM171A2, SREBF2, TOP3B, MAZ, PI4KAP2, ZNF646, PTOV1, EXOC7, RTL6, EDC3, ANO8, YJU2B, STARD3, MAPK7, SMARCA4, EFNA2, BRME1, DGCR8, TUBGCP6, NKIRAS2,
ZMIZ2, NEURL4, LZTR1, MED25, ZNF710, PRRC2A, UBTF, ZNF592, ARVCF, SRC, DLGAP4, LRRC75B, BAHCC1, EBF4, SGSM3, STRN4, CRAMP1, GRIK5, PLXNB1, MYO9B, CDAN1, ZBED4, SLC25A29, MAN2C1, PATZ1,
PPIL2, TSC2, BCRP3, ZSWIM4, BCR, MAGED4, SGSM2, RNF44, TAF1C, WDR6, DOK4, POMT2, CELSR2, TBC1D10B, FGD1, SOX9, MLLT1, RAI1, POLDIP3, SH2B1, PLCG1, SAMD10, RPAP1, SNRNP70, SULT1A3,
TRO, PAGR1, KMT5C, TBCD, NUP62, CIC, STRADA, NT5DC2, FAAP100, HEXD, SYMPK, AGPAT1, TM6SF2, WIZ, CARM1, GGA3, DCAF7, CERK, MORC2, MEGF8, GRAMD1A, SEMA4G, NPEPL1, MAGED4B, MUM1,
SPPL2B, GIT1, CYTH2, NLGN2, LSS, FUZ, MTSS2, CCDC120, NARF, BAHD1, CHKB, SF1, SYNGAP1, FOXP4, STK36, CD276, ZGLP1, CCDC188, CLEC18A, SF3A2, SHC2, NANOS3, TRIM28, UBFD1, NYNRIN,
ILF3, ARHGEF10L, SARM1, PCSK4, SMARCB1, SIN3B, ZNF446, SETD1A, ABCD4, PDIA2, ZSWIM8, FADS2, BAG6, RUSF1, ZDHHC8, OSBPL7, MN1, CCDC97, SEPTIN5, ZMYM3, TMUB2, PACS2, DGCR2, FAM32A, ARHGAP33,
MIDN, ARNT2, SMO, KDM6B, TSPOAP1, RALGDS, MYO15B, MBD1, FBN3, EDC4, MTCL2, TBC1D16, CTDNEP1, TOP3BP1, MAPKBP1, AKT2, COQ8B, DERL3, THRA, TRAF4, ADAMTS7P1, EFNB3, PCBP1, PRKACA, ATF6B,
ZDHHC9, CADM4, MPND, USP21, ZNF48, GPR173, CYBC1, PIK3R2, DVL2, PLPPR3, SMARCD3, LL0XNC01-240C2.1, ADAMTS10, NCOR2, HIRA, PELP1, KB-1269D1.8, TTYH3, PCGF2, GGT7, LPAR2, JMJD7-PLA2G4B, NFATC4, PLPPR2, PRRC2B,
DERL2, IFT27, ZDHHC1, MAP2K7, C19orf12, RNF167, LIMD2, GLIS2, PAFAH1B3, HDAC6, ARHGAP23, HIC2, SAP30BP, DCAF15, ATXN7L3, TMEM184B, CPXM1, SAMD4B, NECTIN2, SOX12, SHBG, BX842568.2, EHMT2, NINL, MED12,
LRP3, NISCH, SBK1, WASH6P, ZCCHC14, YIPF3, CACNG1, VSIG10L, RFNG, ANKFY1, RTL5, DMPK, MT-CO1, SHD, TBKBP1, NRBP1, ABCD1, ZNF629, ATP13A1, WDR24, PI4KA, MAGED1, DVL3, TNPO2, MT-CO3,
PTPN1, ALG12, MAMLD1, MMP15, POLG, LDB1, PSENEN, PRR12, RPS11, APC2, IDH2, TJAP1, CYP2D6, VPS16, H3P16, CENPT, PEX6, RP11-2C24.9, SAMD1, LRP5, CLEC18C, KHSRP, ABCC10, RARA, CDK5RAP3,
TEPSIN, HSBP1, PRPF19, U2AF2, RPL10, AKT1, RTL10, PTPN23, LLGL1, SPATA25, IVD, NCOA5, FAM171A1, DAG1, ARL8A, HDAC10, TRMT2A, GSTT2B, CSNK1D, USP22, DCHS1, PVALEF, RAB11FIP3, CREBBP, FZR1
